Organism: Homo sapiens
Source: Enrichr library PFOCR Pathways 2023
Set type: genes read from a pathway figure of a published paper
Resource: https://pfocr.wikipathways.org/

Genes (24):
PTEN, SAV1, TSC1, MOB1A, CDK6, BRAF, TEAD3, RHEB, ELK1, KRAS, APC, NF1, CDK4, TSC2, TEAD1, MOB1B, TEAD2, MTOR, LATS2, STAT3, TEAD4, LATS1, TAFAZZIN, MST1

Set: PMC6260831 F2
Study: PMC6260831
